RPS28
Homo sapiens, miEAA, miRTarBase mature

microRNAs (20):
- hsa-miR-125b-5p
- hsa-miR-1307-3p
- hsa-miR-25-3p
- hsa-miR-25-5p
- hsa-miR-3613-3p
- hsa-miR-425-5p
- hsa-miR-4264
- hsa-miR-4468
- hsa-miR-4494
- hsa-miR-4504
- hsa-miR-4730
- hsa-miR-4771
- hsa-miR-4797-3p
- hsa-miR-542-3p
- hsa-miR-6081
- hsa-miR-644a
- hsa-miR-6502-3p
- hsa-miR-92a-3p
- hsa-miR-92b-3p
- hsa-miR-935
